GO term: pigment cell development
Species: Macaca mulatta
Database: Gene Ontology annotations
Description: The process whose specific outcome is the progression of a pigment cell over time, from its formation to the mature structure. Cell development does not include the steps involved in committing a cell to a pigment cell fate.
Identifier: GO:0070285
Parent terms: is a cell development; part of pigment cell differentiation
Aspect: biological process
Evidence codes: IEA electronic annotation

Genes annotated directly (1):
- ADAMTS20 (ADAM metallopeptidase with thrombospondin type 1 motif 20): involved in, IEA
